axon (GO:0030424)
Caenorhabditis elegans, WormEnrichr library GO Cellular Component GeneRIF Predicted zscore

Set type: genes predicted for the term from their co-expression with genes already linked to it

Genes (200):
ddr-1 hda-4 T28D6.4 rhgf-1 spv-1 che-12 fmi-1 pitp-1 fln-2 lin-59 atgp-1 unc-73 unc-33 ZK265.7 C29H12.6 nhr-3 F54C8.6 F28E10.1 tub-2 ZK287.1 sipa-1 hlh-30 fmil-1 gpb-1 hlb-1
mig-39 tmc-1 unc-36 unc-13 rpy-1 ctbp-1 ncam-1 dip-2 unc-16 exc-7 zag-1 ptl-1 wdfy-3 rpm-1 lin-14 B0198.3 T13H5.1 unc-79 cest-19 unc-9 gbb-1 F10E7.9 unc-18 ldb-1 unc-7
mig-10 rbf-1 nlg-1 daf-5 lin-2 syg-1 slo-1 F25F8.1 gogo-1 dgk-1 egl-2 C34F6.10 unc-68 lev-10 unc-43 daf-3 unc-64 syg-2 vab-10 ckr-2 unc-44 K05F1.6 ptp-3 nhr-1 lrch-1
cla-1 unc-1 zfh-2 twk-2 tax-6 Y73F8A.5 magi-1 DH11.5 wdr-62 unc-104 sup-37 unc-31 Y43F8C.3 acy-3 dep-1 Y64G10A.7 egl-8 max-1 F26F12.3 T23F2.2 abts-3 marc-5 nlr-1 sem-4 rig-3
unc-70 mapk-15 sma-9 toca-1 unc-53 syd-2 unc-83 aex-3 klc-2 Y47A7.2 camt-1 F32B5.7 ptp-1 K09F5.6 tba-5 lad-2 gfrl-1 cdh-1 tpa-1 lin-17 che-3 ajm-1 egl-19 hif-1 nrx-1
unc-80 F10G8.8 zoo-1 jmjd-3.1 kin-29 W03G11.4 C11E4.6 kin-2 gpa-7 acy-1 unc-2 jnk-1 bam-2 dyc-1 frm-3 ccb-1 unc-51 dys-1 apa-2 lgc-39 plc-1 unc-14 nep-11 jac-1 Y54G2A.26
spc-1 W06H8.6 egl-30 madd-2 H10E21.5 zfp-1 rgs-6 nep-21 mig-38 tln-1 clip-1 plx-2 inx-1 klp-4 cfi-1 F33G12.6 mfsd-6 Y39G10AR.11 tom-1 egl-10 cpna-5 mpz-1 ddr-2 kpc-1 miz-1
dgk-3 shn-1 arcp-1 olrn-1 tag-278 jph-1 syd-1 H11E01.3 ilcr-1 F54E4.3 unc-103 unc-10 cdka-1 dnbp-1 rig-1 C02B10.3 toe-4 sad-1 bug-1 dop-5 dyn-1 unc-41 jip-1 rbc-1 qui-1
